# MBD2 (methyl-CpG binding domain protein 2)

Organism: Homo sapiens
Source: ChEA3 tissue library, skin
Content: genes co-expressed with the factor in samples of this tissue

Co-expressed genes (300):
KCTD1, CRACDL, CDS1, CLCA2, BICD2, CTAGE4, PALMD, LAD1, TRIM29, YBX3, MPZL2, SFTPD, PKP1, SERPINB5, PPL, DUOXA1, MAPK13, STX19, RALBP1, IL36R, ESRP2, CWH43, CRYBG1, CTNND1, IL18,
COL17A1, ESRP1, CA12, TACSTD2, DSC3, ETS2, SH3RF2, DSG3, DSP, TP63, JUP, ZNF385A, BNIPL, CAST, IFFO2, ADGRF4, BHLHE40, MFSD6, MINK1, CLDN1, SACK1B, WWC1, FAM110C, PAK6, SDC1,
SFN, GRHL1, PPP1R13L, SUSD4, KDM1B, AADAC, RHOV, EFHC2, SLC22A23, SACK1C, GSDMC, CIMAP1B, OSBPL6, ZNF185, ZNF750, TNFSF10, STRN, EZR, SPAG1, PERP, PITPNM3, RXRA, S100A14, ALS2CL, MTND4P23,
EPS8L2, BNC1, IRF6, LIMK2, TMEM154, PKP3, ZBTB7A, FOXN1, MTATP6P11, SACK1H, MAST4, FABP5, ST14, KRT10, RANBP9, ARHGEF4, FMO2, RAB27B, PIM1, NECTIN1, CAPNS2, ABLIM1, N4BP1, AGR3, ITM2B,
WASF2, PRRG4, GNA15, AMPD3, ABLIM2, DOCK9, ATP13A4, DEF6, IL22RA1, ATP2C2, PTK6, NIPAL4, LYPD3, CRISP2, SEMA3F, HEBP2, GJB3, DUOX1, EFNA3, C10orf55, SLK, STAT3, TMEM79, RP11-747H7.1, EVPL,
PTPN3, YBX1P7, RAPGEFL1, GRHL3, NOD2, CDC42BPG, RP11-308D16.1, C6orf132, INSL5, TEX26, IPCEF1, PPP1R13B, DNAJB2, CMIP, KLK11, POF1B, LY6D, OR13E1P, SCGB2A1, ADIPOR1, KRT14, CTC-325H20.7, MAL2, ANXA8L1, ADAM15,
NHSL3, EPN2, RP11-483M24.2, MTCO1P7, ELF1, LPAR5, RP11-747H12.7, ARHGAP27, PLCH2, RP11-292B8.2, GCSAM, AC073109.2, RP5-926E3.1, GSAP, B4GALNT3, VAV3, LTB4R, CELSR1, PPP4R1, MICAL2, TTC29, C1orf21, CBLC, CLTB, TEKT1,
RP11-203L2.3, CHMP4C, MAP7, CFAP144, IRX3, SFTPA2, ZBTB7B, ARHGAP32, EPB41L4B, HR, C11orf97, APOBEC4, TUBA4A, IRX4, BICDL2, EIF4BP2, ZFP3, LGALSL, ALDH3A2, DMKN, ANKRD35, MARK2, EVPLL, MTND4LP24, DLL1,
GJB2, ANKRD22, FOSL2, SDR16C5, ZDHHC5, PLEKHN1, RDH12, MUC15, RP11-1396O13.22, TMEM184A, EMB, RAB10, KDM7A, FAT2, ARHGEF5, KRT5, MICALL1, DYNLRB2, IPPK, SOX7, IL18R1, EFNB1, CFAP90, CLIP1, CNOT12,
HACD2, KLF3, RNF144B, MYO5B, LRP11, PPP2R2C, GPSM2, RASSF5, RIOK3, SLAIN2, CYP2C18, GJB6, SACK1G, GPR87, PLBD1, REEP4, ZBTB7C, UBAP1, DAPP1, THEM5, KLF5, CERS3, MTCO3P28, CAB39, RP4-665N4.4,
JAG2, VN1R51P, ATP11B, RP11-467J12.4, MCUR1, C1orf116, KIAA1671, ANO9, RP11-402J7.2, IL20RA, AMELX, XG, RCOR1, ESPN, TOLLIP, NPIPB7, TMOD3, RAD17P1, LRRC9, PLA2G4E, INAVA, KIF5B, FABP5P7, RP11-756P10.7, AF196972.3,
IL20RB, ANXA8, SPDYE19P, STON2, RP11-747H12.4, NECTIN4, GALNT3, SLC20A2, KCTD9P4, RP11-321E8.8, EHF, KDM2A, TEF, VIPR1, PTPRE, OTX1, ALDH3A1, IL4R, CTDSPL, FRMD4B, BLNK, PLA2G4F, TP53AIP1, DNAJA4, KRT1
